Organism: Drosophila melanogaster
Source: Alliance of Genome Resources disease annotations
Evidence codes: IEA electronic annotation

Associated genes (2):
- hbs (hibris): implicated, CEA (sns<XB3>|hbs<2593>) PMID:19515699 | implicated via orthology, IEA based on NPHS1 (Hsa), nphs1 (Dre)
- sns (sticks and stones): implicated, CEA (sns<XB3>|hbs<2593>) PMID:19515699; CEA (sns<4.3>) PMID:19515699; CEA (P{UAS-sns.IR.RNAi.WIZ}unspecified) PMID:19515699; 1 more | implicated via orthology, IEA based on NPHS1 (Hsa), nphs1 (Dre)

Disease: nephrotic syndrome type 1
A familial nephrotic syndrome characterized by prenatal onset of massive proteinuria followed by steroid resistant renal disease that has material basis in homozygous or compound heterozygous mutation in the NPHS1 gene on chromosome 19q13.
Identifier: DOID:0080390
Synonyms: congenital nephrosis 1, Finnish type; Congenital nephrotic syndrome 1; Congenital nephrotic syndrome, Finnish type; Finnish congenital nephrosis; Finnish congenital nephrotic syndrome; idiopathic nephrotic syndrome
Parent terms: is a autosomal recessive disease; is a familial nephrotic syndrome
